Organism: Homo sapiens
Source: Harmonizome dataset Pathway Commons Protein-Protein Interactions
Set type: interacting protein
Association: protein-protein associations from low-throughput or high-throughput protein-protein interaction data
Measurement: association by data aggregation

Genes (443):
A1CF ABCF1 ABT1 ACLY ACOT9 ADD1 ADD3 AFF1 AFF3 AFF4 AIMP1 AIMP2 AIP AKAP8 ALYREF AP2A1 APEX1 API5 ARRB1 ASF1A ASPH ATIC AUH BCLAF1 BUD23
BYSL C19orf53 CAPRIN1 CCAR1 CCDC124 CCNT1 CCNT2 CCT2 CCT3 CCT4 CCT5 CCT6A CCT7 CDC37 CDC5L CDK12 CDK15 CDK9 CHCHD1 CIRBP CKAP5 CLPB CNP COBLL1 CPSF1
CPSF2 CPSF6 CPSF7 CSDE1 CSNK2B CTNND1 CWF19L1 DARS1 DAZAP1 DBR1 DDX1 DDX17 DDX18 DDX21 DDX39B DDX3X DDX3Y DDX42 DDX46 DDX47 DDX5 DDX54 DDX55 DDX6 DECR1
DHRS2 DHX15 DHX16 DHX38 DHX9 DIS3 DKC1 DNAJC9 DPY30 DRG1 DTYMK DUS3L EFTUD2 EHHADH EIF2S1 EIF2S2 EIF2S3 EIF3A EIF3C EIF3D EIF3F EIF3L EIF4A1 EIF4B EIF4E
EIF4G1 EIF4H EIF5B ELAVL1 EMG1 EML4 EPB41L2 EPRS1 ERI1 ESF1 EWSR1 EXOSC4 EXOSC6 FARP1 FASTKD2 FBL FEN1 FGFR4 FKBP5 FN1 FUBP1 FUS FXR1 G3BP1 G3BP2
GAR1 GEMIN5 GPKOW GTF2B GTF2E2 GTF2I GTPBP1 GTPBP10 GUF1 H1-0 H1-2 H1-4 H3-3A H4C6 HDLBP HEXIM1 HKDC1 HMGB1 HMGB2 HMGB3 HNF4A HNRNPA0 HNRNPA1 HNRNPA2B1 HNRNPA3
HNRNPAB HNRNPD HNRNPDL HNRNPF HNRNPH1 HNRNPH3 HNRNPK HNRNPL HNRNPLL HNRNPM HNRNPR HNRNPU HS2ST1 HSDL2 HSP90AA1 HSP90AB1 HSPA1B HSPA8 HSPA9 IARS1 IGF2BP1 IGF2BP2 IGF2BP3 IK ILF2
ILF3 IMP3 IMPDH2 KARS1 KHDRBS1 KHSRP KPNB1 LAD1 LARP1 LARP7 LDHA LIG3 LRPPRC LRRC47 LRRC59 LSM1 LSM14A LSM14B LSM2 LSM3 LSM6 LSM7 LUC7L LUC7L2 LUC7L3
LYZ MAP4 MARCKS MARCKSL1 MARS1 MCM3 MCM5 ME2 MEPCE MICU1 MLLT1 MLLT3 MOGS MPHOSPH10 MRPS12 MSH2 MSH6 MTREX MYBBP1A NAA38 NARS1 NELFA NELFB NELFCD NFATC2IP
NME1 NME2 NMT1 NOA1 NOB1 NOC4L NOLC1 NONO NOP9 NPLOC4 NRF1 NSUN2 NUCLEOLIN NUDT21 NXF1 P4HB PABPN1 PARP1 PBXIP1 PCBP1 PCBP2 PDF PECR PEG10 PEG3
PES1 PGD PIP4K2A PLK1 PLOD1 POLD1 POLR1C POLR2B POLR2C POLR2E POLR2H POLR3A POLR3C POLR3D POLRMT POP1 POP5 PPP1CA PPP1R10 PRDM14 PRKDC PRMT1 PRP4K PRPF19 PRPF31
PRPF6 PRPF8 PRRC2A PSPC1 PTBP1 PUF60 PUS1 PUS7 QARS RARS1 RBM10 RBM12 RBM14 RBM15 RBM19 RBM27 RBM3 RBM39 RBM42 RBMX RCC1 RECQL RFC1 RFC4 RNMT
RPL17 RPL22 RPL23 RPL23A RPL24 RPL26 RPL26L1 RPL27A RPL3 RPL31 RPL35 RPL36A RPL38 RPL5 RPL8 RPN1 RPP30 RPS10 RPS11 RPS12 RPS13 RPS14 RPS15A RPS17 RPS18
RPS2 RPS23 RPS24 RPS25 RPS26 RPS27 RPS28 RPS29 RPS3 RPS3A RPS4X RPS4Y1 RPS4Y2 RPS6 RPS7 RPS8 RPS9 RRP12 RSL1D1 RTCB RTRAF SART1 SCAF4 SDAD1 SERBP1
SF3A1 SF3A3 SF3B1 SF3B2 SF3B3 SF3B5 SFPQ SGPL1 SLIRP SMARCC1 SMU1 SND1 SNRNP200 SNRNP70 SNRPA SNRPA1 SNRPB2 SNRPC SNRPD1 SNRPD2 SNRPD3 SNRPE SPATS2L SREK1 SRP14
SRP9 SRPRA SRRT SRSF1 SRSF11 SRSF2 SRSF3 SRSF4 SRSF5 SRSF6 SRSF7 SRSF9 SSB SSBP1 STRAP SUB1 SUPT5H SUPV3L1 SYNCRIP TAF15 TARDBP TBL2 TCF12 TCP1 TERF1
TERF2 TFAM TFB2M TFPI THRAP3 TIA1 TJP1 TJP2 TMEM214 TOP1 TOX4 TRA2B TRAP1 TRIM25 TRIM28 TRMT112 TRMT2A TRMT6 TRMT61A TSLIG2 TSLIG3A TSLIG3B TSN TSR1 TUBA1C
TUBB U2AF1 U2AF2 U2SURP UBAP2L USP10 USP39 USP7 VARS2 XRCC5 XRCC6 XRN2 YTHDF2 ZC3H15 ZC3H4 ZC3HAV1 ZNF787 ZRANB2

Gene set: HEXIM2
hexamethylene bis-acetamide inducible 2. This gene encodes a member of the HEXIM family of proteins. This protein is a component of the 7SK small nuclear ribonucleoprotein. This protein has been found to negatively regulate the kinase activity of the cyclin-dependent kinase P-TEFb, which phosphorylates multiple target proteins to promote transcriptional elongation. This gene is located approximately 7 kb downstream from related family member HEXIM1 on chromosome 17. Alternative splicing results in multiple transcript variants. [provided by RefSeq, Jan 2015] (NCBI Entrez Gene Database, 124790)
Link: http://www.ncbi.nlm.nih.gov/gene/124790
